Trafficking of GluR2-containing AMPA receptors
Homo sapiens, Harmonizome dataset Reactome Pathways

Link: http://www.reactome.org/PathwayBrowser/#/R-HSA-416993
Set type: pathway
Association: protein-pathway associations from curated pathways
Measurement: association by literature curation

Genes (16):
- AP2A1 (adaptor related protein complex 2 subunit alpha 1)
- AP2A2 (adaptor related protein complex 2 subunit alpha 2)
- AP2B1 (adaptor related protein complex 2 subunit beta 1)
- AP2M1 (adaptor related protein complex 2 subunit mu 1)
- AP2S1 (adaptor related protein complex 2 subunit sigma 1)
- GRIA1 (glutamate ionotropic receptor AMPA type subunit 1)
- GRIA2 (glutamate ionotropic receptor AMPA type subunit 2)
- GRIA3 (glutamate ionotropic receptor AMPA type subunit 3)
- GRIA4 (glutamate ionotropic receptor AMPA type subunit 4)
- GRIP1 (glutamate receptor interacting protein 1)
- GRIP2 (glutamate receptor interacting protein 2)
- NSF (N-ethylmaleimide sensitive factor, vesicle fusing ATPase)
- PICK1 (protein interacting with PRKCA 1)
- PRKCA (protein kinase C alpha)
- PRKCB (protein kinase C beta)
- PRKCG (protein kinase C gamma)
